GO term: chronic inflammatory response to antigenic stimulus
Species: Homo sapiens
Database: Gene Ontology annotations
Description: A chronic inflammatory response to an antigenic stimulus. A chronic inflammatory response persists indefinitely during days, weeks, or months in the life of an individual.
Identifier: GO:0002439
Parent terms: is a inflammatory response to antigenic stimulus; is a chronic inflammatory response
Aspect: biological process
Evidence codes: IMP mutant phenotype

Genes annotated directly (1):
- TNF (tumor necrosis factor): involved in, IMP PMID:14512626
